Gene list: PMC2872012 F4
Species: Homo sapiens
Database: Enrichr library PFOCR Pathways 2023
Study: PMC2872012
Set type: genes read from a pathway figure of a published paper
Resource: https://pfocr.wikipathways.org/

Genes (9):
LEO1, VPS18, VPS36, RIC1, VPS8, VPS29, SAP30, RTF1, VPS72
